Organism: Homo sapiens
Source: miEAA, GO Annotations indirect mature

microRNAs (1):
- hsa-miR-522-3p

microRNA set: leukotriene B4 12-hydroxy dehydrogenase activity (GO:0097257)
